OTX
Homo sapiens, Harmonizome dataset MotifMap Predicted Transcription Factor Targets

Set type: transcription factor
Association: target gene-transcription factor associations predicted using known transcription factor binding site motifs
Measurement: association by computational motif search

Genes (115):
- AA06 (uncharacterized LOC100506677)
- ADGRG7 (adhesion G protein-coupled receptor G7)
- ADRA1A (adrenoceptor alpha 1A)
- AGAP3 (ArfGAP with GTPase domain, ankyrin repeat and PH domain 3)
- AMOT (angiomotin)
- ASTN1 (astrotactin 1)
- ATP9B (ATPase phospholipid transporting 9B)
- ATXN7 (ataxin 7)
- B3GLCT (beta 3-glucosyltransferase)
- C1D (C1D nuclear receptor corepressor)
- C2orf76 (chromosome 2 open reading frame 76)
- CABLES1 (Cdk5 and Abl enzyme substrate 1)
- CADM1 (cell adhesion molecule 1)
- CCDC172 (coiled-coil domain containing 172)
- CHD7 (chromodomain helicase DNA binding protein 7)
- CHST8 (carbohydrate sulfotransferase 8)
- CLDN24 (claudin 24)
- CLIP1 (CAP-Gly domain containing linker protein 1)
- CNTN4 (contactin 4)
- CNTNAP4 (contactin associated protein family member 4)
- COL4A3 (collagen type IV alpha 3 chain)
- CRNDE (colorectal neoplasia differentially expressed)
- CSRNP3 (cysteine and serine rich nuclear protein 3)
- CYTH2 (cytohesin 2)
- DAAM1 (dishevelled associated activator of morphogenesis 1)
- DICER1 (dicer 1, ribonuclease III)
- DPYD (dihydropyrimidine dehydrogenase)
- DSG3 (desmoglein 3)
- DUSP1 (dual specificity phosphatase 1)
- EBF1 (EBF transcription factor 1)
- EGFLAM (EGF like, fibronectin type III and laminin G domains)
- EGFLAM-AS4 (EGFLAM antisense RNA 4)
- EOMES (eomesodermin)
- FBXO34 (F-box protein 34)
- FRAS1 (Fraser extracellular matrix complex subunit 1)
- GARNL3 (GTPase activating Rap/RanGAP domain like 3)
- GART (phosphoribosylglycinamide formyltransferase, phosphoribosylglycinamide synthetase, phosphoribosylaminoimidazole synthetase)
- GPATCH2 (G-patch domain containing 2)
- GRAMD1B (GRAM domain containing 1B)
- H2BC5 (H2B clustered histone 5)
- HEPACAM2 (HEPACAM family member 2)
- IGF1 (insulin like growth factor 1)
- IGSF9B (immunoglobulin superfamily member 9B)
- INHBA (inhibin subunit beta A)
- IWS1 (interacts with SUPT6H, CTD assembly factor 1)
- KCTD9 (potassium channel tetramerization domain containing 9)
- KMT2E (lysine methyltransferase 2E (inactive))
- LCA5 (lebercilin LCA5)
- LINC00900 (long independently transcribed non-coding RNA 900)
- LIPN (lipase family member N)
- LMO4 (LIM domain only 4)
- LOC100130264
- LOC100132215
- LRRC4C (leucine rich repeat containing 4C)
- MBD5 (methyl-CpG binding domain protein 5)
- MECOM (MDS1 and EVI1 complex locus)
- MGC45800
- MIR1203 (microRNA 1203)
- MIR1305 (microRNA 1305)
- MIR1915 (microRNA 1915)
- MIR548H3 (microRNA 548h-3)
- MIRLET7BHG (MIRLET7B and MIRLET7A3 host gene)
- MITF (melanocyte inducing transcription factor)
- MKNK1 (MAPK interacting serine/threonine kinase 1)
- MLLT10 (MLLT10 histone lysine methyltransferase DOT1L cofactor)
- NBEA (neurobeachin)
- NCKAP5 (NCK associated protein 5)
- NKTR (natural killer cell triggering receptor)
- NR2E1 (nuclear receptor subfamily 2 group E member 1)
- NSD3 (nuclear receptor binding SET domain protein 3)
- NUP93 (nucleoporin 93)
- OGA (O-GlcNAcase)
- ORC5 (origin recognition complex subunit 5)
- PALMD (palmdelphin)
- PDE3B (phosphodiesterase 3B)
- PDE7B (phosphodiesterase 7B)
- PHLPP2 (PH domain and leucine rich repeat protein phosphatase 2)
- PKP4 (plakophilin 4)
- PLCB4 (phospholipase C beta 4)
- POFUT3 (protein O-fucosyltransferase 3)
- POU2F1 (POU class 2 homeobox 1)
- PPARGC1A (PPARG coactivator 1 alpha)
- PRDM8 (PR/SET domain 8)
- PRUNE2 (prune homolog 2 with BCH domain)
- RAPGEF2 (Rap guanine nucleotide exchange factor 2)
- RDH5 (retinol dehydrogenase 5)
- SERTAD2 (SERTA domain containing 2)
- SFRP1 (secreted frizzled related protein 1)
- SFTA2 (surfactant associated 2)
- SHROOM3 (shroom family member 3)
- SKAP2 (src kinase associated phosphoprotein 2)
- SLC10A7 (solute carrier family 10 member 7)
- SLC44A3 (solute carrier family 44 member 3)
- SLITRK3 (SLIT and NTRK like family member 3)
- SMIM21 (small integral membrane protein 21)
- SNORA11 (small nucleolar RNA, H/ACA box 11)
- SNORA37 (small nucleolar RNA, H/ACA box 37)
- SNORA70C (small nucleolar RNA, H/ACA box 70C)
- STK31 (serine/threonine kinase 31)
- SYDE2 (synapse defective Rho GTPase homolog 2)
- TAFA1 (TAFA chemokine like family member 1)
- TBR1 (T-box brain transcription factor 1)
- TCF4 (transcription factor 4)
- TLX1NB (TLX1 neighbor)
- TMEM100 (transmembrane protein 100)
- TMOD3 (tropomodulin 3)
- TNRC6B (trinucleotide repeat containing adaptor 6B)
- TOX3 (TOX high mobility group box family member 3)
- TRAC (T cell receptor alpha constant)
- TRPM8 (transient receptor potential cation channel subfamily M member 8)
- TYRP1 (tyrosinase related protein 1)
- UNC5D (unc-5 netrin receptor D)
- WT1 (WT1 transcription factor)
- XRCC5 (X-ray repair cross complementing 5)
- ZEB1 (zinc finger E-box binding homeobox 1)
